Organism: Homo sapiens
Source: miEAA, NPInter mature

microRNAs (5):
- hsa-miR-204-3p
- hsa-miR-339-5p
- hsa-miR-10a-3p
- hsa-miR-328-3p
- hsa-miR-10b-3p

microRNA set: NONHSAG033261
